Organism: Homo sapiens
Source: Harmonizome dataset GO Biological Process Annotations
Set type: biological process
Association: gene-biological process associations from curated gene annotations
Measurement: association by literature curation

Genes (3):
PXYLP1 TCF7L2 CTNNB1

Set: regulation of heparan sulfate proteoglycan biosynthetic process
Any process that modulates the rate, frequency or extent of heparan sulfate proteoglycan biosynthesis. Heparan sulfate proteoglycan biosynthetic processes are the chemical reactions and pathways resulting in the formation of the heparan sulfate proteoglycan, a glycosaminoglycan with repeat unit consisting of alternating alpha-(1->4)-linked hexuronic acid and glucosamine residues. (Gene Ontology, GO_0010908)
Link: http://amigo.geneontology.org/amigo/term/GO:0010908
